Organism: Homo sapiens
Source: ChEA3 tissue library, lymphatic
Content: genes co-expressed with the factor in samples of this tissue

Co-expressed genes (300):
PARP15 PPP4R3A YES1P1 SAXO2 ZFP62 ZNF418 PRORSD1P OR10AD1 AHSA2P RP5-1174J21.2 TLR10 RBM6 PRPF3 INTS6L ZNF700 ZNF548 MS4A14 ZMAT1 PRPF39 BANK1 TTC41P OGA MS4A1 C2CD5 RP11-488L18.4
TRIM22 LPAR5 ZNF107 ZNF12 PIGFP1 PRCD FCMR NPM1P25 STX7 ZNF138 ZBED5 THOC1 HMGB3P22 RSRP1 MTRF1 ERCC5 PNISR PPM1K OR2A3P LIM2 TRAF5 CLK4 SLC25A6P4 FNBP4 FCHSD2
SAA3P RP11-480O10.2 CEPT1 CNOT4P1 RP11-747H12.7 HNRNPH1 PMS2P3 DPRXP5 RBBP6 RP11-570J4.2 AK4P5 KRTAP8-1 VN1R42P GPCPD1 ZNF577 ZNF602P SP140 CNTRL ZCCHC8 PRR25 USP51 ZBTB14 PSME3IP1 CHMP7 AC254952.1
CICP20 IRAK4 RP11-2C24.5 PWWP2AP1 PGBD2 WDR33 SETP17 ZNF224 PGBD4P2 MTND3P6 POLG2 RP4-740C4.5 ZNF671 SF3B1 RP11-313I2.10 RP11-401E5.2 HNRNPDL TRIM60P18 RCSD1 HSPE1P8 IKZF3 OR8D4 ST6GAL1 IKBKB RP4-673D20.6
TRIM38 TRANK1 AC002400.1 TTC14 OR11N1P GSAP RP3-455H14.1 RBM26 NKTR CLEC2D STAT6 LLNLR-304A6.2 FGFR3P5 PABPC1P8 RALGPS2 RP11-751K21.1 PPP4R1L ZNF439 PDE7A JAZF1 RESF1 ZSCAN29 RP5-1053E7.3 ESCO1 LL22NC03-22A12.12
ZNF585A NF1P7 MTMR4 ZNF737 NEK4P3 ZNF836 AC098831.4 PMS2CL SECISBP2 STRBP AC011816.1 LUC7L NGLY1 TIA1 CYP2C59P BTK SP140L SENP6 IPMKP1 YTHDC1 PARVG PCMTD2 CTD-2245F17.3 ZNF37BP TLR7
BLK RP11-521C20.1 MARCHF1 RP11-326L17.1 ATP2B1 LAX1 KDM2B PCF11 CTB-133G6.1 MTATP6P4 NCF1B ARGLU1 KRT8P1 DUSP21 SFSWAP BTLA TCHP OR11H7 OSGEP DCAF17 ZBTB18 RP11-876N24.1 PHF11 BTBD6P1 USP17L15
IGLVIVOR22-2 WDR91 HMGN2P24 IL24 ZNF432 ZNF594 ANKRD13A MPHOSPH8 FCRL1 DUSP22 ZNF251 ICE2 OR52N4 LRRC39 PPWD1 MARK3 CWC25 AFF3 RABL2A ITSN2 PRR23B FBXO11 BLNK EIF4BP8 RP11-414H17.2
ZNF211 CDK13 NCOR1P3 RP4-635E18.9 MTCO3P4 SKP1P1 AF238380.8 NSUN5P1 HLA-DOA PABPC1P7 RP11-407P18.1 RP11-697N18.2 MAGOH2P DRAM2 DUX4L29 HNRNPA1P16 KDM4C ZNF117 GGA2 GDPD3 ZNF101 UBP1 PPP4R3B CD180 HLA-DOB
H2BW2 FAM177B CT45A11P CAPN14 PRR32 SETDB2 ZNF860 TTC9B RP11-74D3.2 ZNF789 RP11-363G10.3 MTERF4 KLHL14 ZNF558 RP11-553D4.2 RP11-417D4.1 RP3-395C13.1 CD37 OFD1 RP11-56M3.1 ZNF266 RP11-480N24.4 RP11-432M8.9 GRAPL PRPF38B
MFN1 RP5-1056L3.3 SUDS3P1 STK17A KRT18P3 SLC2A11 GORAB ZNF44 ZNF735 BMS1P19 MALT1 TRIM66 ZC3H11A HLA-DMB FRA10AC1 TNFAIP8 PTPN2P1 MRPS25 ZNF559-ZNF177 TASOR ZNF253 DUX4L46 ZNF600 SNRPEP3 PDCL3P4
OR6C7P SIDT1 MED15P7 KNOP1P5 ERMN PAX5 BTN2A1 PRSS44P HLA-DQA1 CLK1 FNTA JADE2 PPM1B NEK4P2 FAM13B GRK3 MARF1 ZNF7 AMY2B BNIP3P9 QRSL1 NPIPB5 SNX29P1 RABEP1 ZSCAN12

Transcription factor: ZNF763 (zinc finger protein 763)
